Organism: Homo sapiens
Source: Harmonizome dataset GO Biological Process Annotations 2015
Set type: biological process

Genes (247):
NR1D1, BCL11B, PTGS2, MID1IP1, CDC42, SCAP, IFNG, PRKCD, SERPINA3, AVP, ANXA1, TGFB1, ACER1, WNT4, RARA, PPARGC1A, REST, GHSR, AMBRA1, BMP5, TNF, ABCG1, PIK3R3, PDGFRB, C1QTNF2,
SLC27A1, PIK3CG, NR1H4, TCF7L2, SNCA, IGF2, VAV3, MLYCD, FITM2, NPC2, GAL, NR1H2, APOA2, CCKBR, AKR1C3, LAMTOR1, ABHD5, ADORA1, DKK3, HSD17B13, ACADL, TM6SF2, FGFR3, UGT1A1, OPA3,
DHCR7, MTOR, AKT2, FGF1, STK11, VAC14, FABP1, GPLD1, STAT5B, APOA5, SNAI1, CD81, CCN1, IRS2, TEK, UGT1A8, PNPLA2, STAR, ACSL3, C3, ACADVL, PDE8B, SAMD8, PDGFA, CCL19,
CCL21, HTR2A, EIF2AK3, VDR, CPT1A, APOE, FGF19, LSR, PPP2R5A, IRS4, PIK3R1, DLD, BMP6, LEP, FOXA2, ADIPOQ, APOD, CTDNEP1, TRIB3, DDX20, LDLR, LDLRAP1, PDHX, FLT1, RAC1,
MAPK9, CNR1, ACACB, CHRM5, PDHA1, NFKB1, THRSP, LYN, AGT, IGFBP7, INSIG1, ZP3, AGTR1, CAV1, SEC14L2, NR1D2, CYP27B1, LONP2, ATP1A1, FBXW7, ADRA2A, AADAC, APOB, TSPO, PDK1,
PDE3B, HNF4A, PPARA, DHH, PRKAB2, PDGFB, APOC3, DAB2IP, NR5A1, PLPP1, ORMDL2, CREB1, PLA2G6, CCR7, KLF4, EPHX2, STAT5A, POR, PRKAA2, LMF1, RARRES2, PIK3IP1, EDF1, PRKAA1, NR3C1,
HCAR2, SCARB1, FGF2, PDK2, STUB1, SERPINA12, WDTC1, ATG14, PDP1, HTR2C, INS, AKT1, DRD3, FLT3, GPER1, GOLM1, PIK3R2, PDPR, RORA, ORMDL1, IRS1, KIT, CRTC3, ID2, RORC,
NOD2, CREBL2, PSAP, STOML2, EPHA8, SIRT1, RBL1, FGFR4, ANKRD26, HTR2B, SORBS1, BSCL2, SREBF1, BBS4, SOD1, PRKCE, THRA, TYSND1, CYP7A1, CYP17A1, SIRT4, DLAT, PLIN5, IL1B, PDK4,
ADGRF5, PDP2, DNAJC15, PDGFRA, LPCAT1, RB1, APOA1, NR1H3, BRCA1, APOC1, ARV1, RBL2, CIDEA, ANGPTL3, PIK3R6, INSIG2, PTK2B, SNAI2, MLXIPL, SF1, PROX1, TWIST1, ABCD2, ISX, FGR,
VAV2, CNEP1R1, GFI1, FABP3, PRKAG2, MACROH2A1, ACSL6, PIK3R5, PDHB, PPARG, PDK3, EEF1A2, SRC, ERFE, PPP4R3B, AVPR1A, APOC2, ANGPTL8, PTK2, IGF1R, PEX2, BMP2

Gene list: regulation of lipid metabolic process
Any process that modulates the frequency, rate or extent of the chemical reactions and pathways involving lipids. (Gene Ontology, GO_0019216)
Link: http://amigo.geneontology.org/amigo/term/GO:0019216
